cellularization cleavage furrow
Homo sapiens, Gene Ontology annotations

A plasma membrane invagination at the site of separation of a multi-nucleate cell or syncytium into individual cells.

Identifier: GO:0110070
Parent terms: is a plasma membrane region
Aspect: cellular component
Evidence codes: IBA biological aspect of ancestor; IDA direct assay

Genes annotated directly (1):
- KLHDC8B (kelch domain containing 8B): is active in, IBA | located in, IDA PMID:20107318
